Organism: Gallus gallus
Source: Gene Ontology annotations
Aspect: biological process
Evidence codes: IBA biological aspect of ancestor; IEA electronic annotation

Genes annotated directly (4):
- IL17RA (interleukin 17 receptor A): involved in, IBA; IEA
- IL17RC (interleukin 17 receptor C): involved in, IBA
- IL17RD (interleukin 17 receptor D): involved in, IBA
- IL17REL (interleukin 17 receptor E like): involved in, IBA

Genes annotated directly: involved in, IEA (8):
- TRAF5 (TNF receptor associated factor 5)
- NOTCH1 (notch 1)
- TRAF3IP2 (TRAF3 interacting protein 2)
- TRAF2 (TNF receptor associated factor 2)
- USP25 (ubiquitin specific peptidase 25)
- IKBKE (inhibitor of nuclear factor kappa B kinase subunit epsilon)
- SRSF1 (serine and arginine rich splicing factor 1)
- TRAF6 (TNF receptor associated factor 6)

GO term: interleukin-17-mediated signaling pathway
The series of molecular signals initiated by interleukin-17 binding to its receptor on the surface of a target cell, and ending with the regulation of a downstream cellular process, e.g. transcription.
Identifier: GO:0097400
Synonyms: IL-17-mediated signaling pathway; IL-17-mediated signalling pathway; interleukin-17-mediated signalling pathway
Parent terms: is a cytokine-mediated signaling pathway; part of cellular response to interleukin-17
